# FEV (FEV transcription factor, ETS family member)

Organism: Homo sapiens
Source: ChEA3 tissue library, other lower GI
Content: genes co-expressed with the factor in samples of this tissue

Co-expressed genes (300):
GPR142, GPR119, INSM1, FOXF2, PITX1, CHGA, CRYBA2, LCN9, SSXP10, RPL7P3, BTBD17, RP11-350D17.3, CTB-60B18.23, CEBPA, PRR13P4, IGLON5, ZFPM1, FOXO6, CFL1P4, CLIC1P1, PKMP2, JPH2, FOXP4, NEURL1, MSNP1,
NECTIN1, RP11-524L6.2, EFNA2, GNAI2P1, ANKRD63, RP11-615I2.3, NRARP, CHCHD3P1, HNRNPA3P16, AMH, SNRPGP8, COL2A1, AC005014.5, TUBB8P6, NUTM2F, AC009014.3, LA16C-3G11.7, RAP1BP1, LRP5, ERBB2, PABPC1P10, HLA-DRB8, AC009502.1, C1QL1, FOXA1,
SSTR5, SCN4B, GRIK5, RP11-481K9.4, TMEM238, FGFR3, DYNLL1P3, TUBB4BP7, SDC4P, PAX4, WASF4P, C2orf72, RP11-451J24.1, RP11-467N20.7, BAHCC1, TSPAN7, ARHGEF10L, LLPAC-136A2.1, NTN1, KCNH2, RP11-77P16.1, FXYD6P1, NEUROG3, H1-10, RP11-286H14.4,
GATA5, PADI2, RP11-261B23.1, GDNF, RFLNA, THRA, CDC42EP5, TNRC18, NKX2-3, FNDC1, CAMSAP3, RP11-815J4.5, CDX2, PFN1P11, PYY, AP000593.5, AMN, C1DP2, MNX1, NTN3, EMILIN1, STARD10, ANGPTL6, RAB1C, HTRA3,
GNG8, PLEKHG6, CHGB, PLPPR3, ZNF219, CAP1P2, PGAM1P2, DHRS7C, HNRNPA1P18, RP11-396C23.3, CYP4F27P, FRZB, FBRSL1, EFNB1, ZNRF2P1, SPEG, SAR1AP1, SPNS2, EPPK1, FOXA3, RP11-434H6.2, MMP15, RP11-241F15.9, MRPL2P1, RP11-759L5.2,
TCF21, CTA-714B7.4, SORCS2, RP11-555H23.1, VDAC1P10, HSPB7, TACR2, NCAM1, RP11-80H5.5, PHF2P2, FCF1P4, SLC25A5P8, SCT, SLC25A5P4, VSTM2L, ADGRB2, WNK2, DPP3P1, PTPRF, GDF10, ESPN, PPP1R1A, FGFR4, GPR148, ARID3A,
RXRA, FTH1P5, CTD-2122P11.1, HNF1A, ST14, GATA6, PLEKHA6, CCKBR, SLC6A7, RHBDF1P1, CDHR5, COL4A6, C1QL2, ATP5MC2P1, ISX, CAMK2N1, KANK4, SLC39A5, CASR, NFIX, HS6ST1P1, RP11-147K6.2, ITM2C, PRXL2B, ASB2,
CCT4P1, FZD8, SLC9A3, BTF3P9, LAPTM4BP1, PRDM16, RAVER1, GCG, RP11-672L10.5, HNRNPH1P3, FLT1P1, RP11-144G6.13, SHC1P1, B3GNT3, GRIK4, GYG2, RP11-438O11.1, EEF1A1P15, FZD7, CMIP, TINAGL1, ABR, CACNA2D2, ALDH1B1, MISP,
RP11-355K23B.1, CHST13, NEURL1B, DOK4, UCN3, PITX2, NHSL3, IGSF9B, SSTR3, WIF1, MAB21L2, WSCD2, PKD1P5, IGDCC4, TLE3, F7, HMGA1P6, URAD, TRIL, RP11-76H14.5, GLTPD2, SMTN, EPHB2, NPY4R2, MYH14,
REG4, PES1P2, SIPA1L3, STK11, SRC, AC017079.3, COL16A1, ITLN1, ZNF865, CTD-2620I22.2, SACK1E, LMTK1, RP11-166J22.1, MN1, PPP1R12B, RP1-161N10.1, ENTR1P2, NHERF1, HSPD1P2, VILL, CLIC6, AC007325.2, HNF4A, LTBP4, SYNPO,
SOX9, CTD-2501O3.2, CEP170B, PDK2, RP11-429H5.1, VSTM2B, MUC2, RPL7P5, PRAG1, FOXF1, RAP1GAP, RPS15AP9, ADGRL1, FCGRT, TBX15, RPS7P6, RP13-75G22.1, SYT13, LMTK3, ACVR1B, GNA11, CNN1, DAB2IP, RPLP0P11, CDK18,
USH1C, FHL1, RP11-416L21.2, IL11RA, PRKAR1AP1, REPIN1, DUSP26, MYO18A, AP1B1P2, COL9A3, MYRF, RP11-322A17.1, AC234582.1, GFRA3, LGALS4, SKI, AC114755.4, ZFTA, BMP4, PIK3R2, GNAO1, RP11-342M1.7, RP11-305L7.5, GS1-590J6.2, CYP2S1
